CDK4 (cyclin dependent kinase 4)
Homo sapiens, KEA3, GTEx.coexp library

Content: genes co-expressed with the kinase across GTEx samples

Co-expressed genes (300):
ABCE1, ACBD3, AGAP2-AS1, ALG10, ALG10B, ALG11, ANAPC1, ANXA5, AP3M1, APEX1, AQR, ARCN1, ARF4, ARHGDIA, ARMCX6, ASCC3, ATIC, BFAR, BRIX1, BTF3, BTN2A3P, C14orf119, C5orf15, CALU, CCDC122,
CCT4, CCT5, CCT6A, CCT8, CD276, CENPI, CHAMP1, CHEK1, CHST14, CKS1B, COPB1, COPB2, CYB5R5, CYP20A1, DARS2, DCAF13, DCTD, DDOST, DDX18, DDX21, DKC1, DPH5, DSCC1, DTWD1, DTYMK,
EDA2R, EIF2AK4, EIF2D, EIF2S2, EIF2S3, EIF3D, EIF3E, EIF3I, EIF3M, EIF4A1, EMG1, ETAA1, EXT2, FAM120A, FAM86C1P, FAM86C2P, FAM86EP, FANCB, FBL, FBXO22, FBXO5, FBXW8, FCF1, FKBP10, FKBP14,
FTSJ1, FUCA2, G3BP1, GANAB, GAR1, GARS1, GART, GCC2-AS1, GDI2, GMPPB, GNL2, GNL3, GORASP2, GPX8, GRWD1, GTPBP4, HAUS1, HEATR1, HMGN4, HNRNPA0, HNRNPF, IARS1, IKBIP, IMPDH2, ITPRIPL2,
KDELR1, KDELR2, KHDRBS1, KTI12, KTN1-AS1, LMAN1, LNCTAM34A, LRRC41, LRRC42, LRRC59, M6PR, MAGOH, MAGOHB, MAK16, MCMBP, MED1, METTL1, MGAT2, MMP14, MRPL17, MRPL3, MRPL42, MTAP, MTDH, NANP,
NDC1, NIFK, NIP7, NME2, NOB1, NOC3L, NOL11, NONO, NOP14, NOPCHAP1, NPM1, NPM3, NUCLEOLIN, NUDCD1, NUP160, NUP37, OSTC, PBDC1, PDCD2, PDIA6, PES1, PFAS, PHB2, PLOD3, PMM2,
POFUT1, POGLUT2, POLE2, POLH, POLR1E, POP1, PPIB, PRKDC, PRRC1, PSMD5, PUM3, PWP1, QTRT2, RAB13, RACK1, RAD50, RARS1, RBM12, RCN1, RECQL, RFT1, RHBDD1, RIOK2, RPL12, RPL13AP20,
RPL17, RPL22L1, RPL23, RPL23A, RPL26, RPL27, RPL29, RPL36A, RPL39, RPL41, RPL6, RPL7A, RPL7L1, RPLP0, RPN2, RPS10, RPS13, RPS15A, RPS16, RPS17, RPS2, RPS23, RPS27L, RPS7, RPSA,
RRP9, RSL1D1, RUVBL1, SAAL1, SCFD2, SEC11A, SEC13, SEC14L1P1, SEC23IP, SEC24D, SEC31A, SEC61G, SERBP1, SET, SF3B3, SHC1, SHMT2, SHQ1, SLC1A5, SLC30A5, SLC30A6, SLC35B2, SLC39A1, SLX4IP, SMARCE1,
SND1, SNHG25, SNHG29, SNRNP40, SNRPB2, SNRPD2, SNRPD3, SNRPE, SNRPF, SNRPG, SP2-AS1, SRP72, SRSF10, SSR1, SSR2, SSR3, SSRP1, STEAP1, STT3A, SURF4, SYNCRIP, SZRD1, TAF1A, TAF1B, TAF2,
TARS1, TCTN3, THG1L, TIGD6, TM9SF1, TMA16, TMEM200A, TMEM218, TMEM39A, TMX1, TNFRSF10B, TNPO1, TP53, TPM4, TRAM1, TRAM2, TRIM56, TTC27, TUBB, UBE2Z, UCK2, UGGT1, UMPS, UTP14A, UTP20,
UTP23, UTP25, WARS2, WASHC5, WDR3, WDR36, WDR4, WDR46, WRN, XRCC5, XRN2, YARS2, YIPF5, YME1L1, YY2, ZC3HAV1L, ZNF215, ZNF26, ZNF625, ZNF670-ZNF695, ZNF765, ZNF813, ZNF84, ZNF845, ZSCAN20
